tripeptide transmembrane transporter activity
Rattus norvegicus, Gene Ontology annotations

Enables the transfer of a tripeptide, a compound containing three amino acids linked together by peptide bonds, from one side of a membrane to the other.

Identifier: GO:0042937
Parent terms: is a oligopeptide transmembrane transporter activity
Child terms with annotated genes: glutathione transmembrane transporter activity (7)
Aspect: molecular function
Evidence codes: IDA direct assay; ISO sequence orthology

Genes annotated directly (2):
- Slc15a1 (solute carrier family 15 member 1): enables, ISO
- Slc15a2 (solute carrier family 15 member 2): enables, IDA PMID:34433568

Further genes annotated to more specific terms (7):
- Abcc1 (ATP binding cassette subfamily C member 1)
- Abcc4 (ATP binding cassette subfamily C member 4)
- Abcc5 (ATP binding cassette subfamily C member 5)
- Gja1 (gap junction protein, alpha 1)
- Slc13a3 (solute carrier family 13 member 3)
- Slc25a39 (solute carrier family 25, member 39)
- Slc25a40 (solute carrier family 25, member 40)
